Organism: Homo sapiens
Source: SMPDB, Enrichment Map gene sets

Genes (22):
- ALDOA (aldolase, fructose-bisphosphate A)
- BPGM (bisphosphoglycerate mutase)
- ENO1 (enolase 1)
- FBP1 (fructose-bisphosphatase 1)
- G6PC1 (glucose-6-phosphatase catalytic subunit 1)
- GALM (galactose mutarotase)
- GAPDH (glyceraldehyde-3-phosphate dehydrogenase)
- GPI (glucose-6-phosphate isomerase)
- HK2 (hexokinase 2)
- LDHA (lactate dehydrogenase A)
- MDH2 (malate dehydrogenase 2)
- MPC1 (mitochondrial pyruvate carrier 1)
- PANK1 (pantothenate kinase 1)
- PC (pyruvate carboxylase)
- PCK1 (phosphoenolpyruvate carboxykinase 1)
- PGAM1 (phosphoglycerate mutase 1)
- PGAM2 (phosphoglycerate mutase 2)
- PGM1 (phosphoglucomutase 1)
- SLC25A11 (solute carrier family 25 member 11)
- SLC2A2 (solute carrier family 2 member 2)
- SLC37A4 (solute carrier family 37 member 4)
- TPI1 (triosephosphate isomerase 1)

Pathway: Phosphoenolpyruvate Carboxykinase Deficiency 1 (PEPCK1)
Identifier: SMP0000560
